adrenal cortex disease
Homo sapiens, Rat Genome Database disease ontology annotations

An adrenal gland disease that is located in the adrenal cortex.

Identifier: DOID:3952
Synonyms: adrenal cortex diseases
Parent terms: is a adrenal gland disease
Child terms with annotated genes: primary pigmented nodular adrenocortical disease (5); adrenal cortical hypofunction (12); adrenal gland hyperfunction (36); Adrenal Cortex Neoplasms (564)
Further genes annotated only to more specific terms: 604
Evidence codes: EXP inferred from experiment

Genes annotated directly (1):
- POMC (proopiomelanocortin): EXP from CTD PMID:11370731
